MMP13 (Homo sapiens): relations recorded in curated interaction databases

MMP13 interacts with ADAMTS2 (BioGRID) [PMID 33961781]; ADAMTS5 (HPRD) [PMID 11032846]; ARMC8 (BioGRID) [PMID 33961781]; BCAN (BioGRID/HPRD) [PMID 10986281]; CCL7 (HPRD) [PMID 12149192]; COL2A1 (HPRD) [PMID 8609233]; CS (BioGRID) [PMID 33961781]; F12 (HPRD) [PMID 10930399]; FBXO45 (BioGRID) [PMID 33961781]; FBXO7 (BioGRID) [PMID 27503909]; GID4 (BioGRID) [PMID 33961781]; HTRA2 (BioGRID) [PMID 33961781]; KIFBP (BioGRID) [PMID 33961781]; LRP1 (HPRD) [PMID 10514495]; MAEA (BioGRID) [PMID 33961781]; MAX (BIND) [PMID 12808131]; MKLN1 (BioGRID) [PMID 33961781]; MMP14 (HPRD) [PMID 8663255]; MYCBP2 (BioGRID) [PMID 33961781]; PEAK1 (BioGRID) [PMID 33961781]; RANBP10 (BioGRID) [PMID 33961781]; SPRYD3 (BioGRID) [PMID 33961781]; TIMP3 (HPRD) [PMID 9065415]; WDR26 (BioGRID) [PMID 33961781].